Organism: Caenorhabditis elegans
Source: WormEnrichr library Phenotypes WormBase 2018
Set type: genes associated with a phenotype

Genes (38):
asp-7, atfs-1, catp-5, ckb-2, clec-163, cox-4, cox-5B, cox-6C, cox-7C, cyc-1, dat-1, egl-30, F14F9.4, F19C7.5, F45H10.2, fbxa-136, flr-4, gpa-7, K01D12.1, metr-1, ndub-3, nduf-7, nuo-1, nuo-2, nuo-3,
pals-38, prdx-2, sdhb-1, sdhd-1, sftd-3, smf-1, smf-2, T02H6.11, T09F5.10, ucr-1, ucr-2.3, wht-3, Y57G11C.1147

Gene list: chemical resistant WBPhenotype:0001502
